Disease: hypogonadotropic hypogonadism 14 with or without anosmia
Species: Homo sapiens
Database: Rat Genome Database disease ontology annotations
Description: A hypogonadotropic hypogonadism that has material basis in heterozygous mutation in the WDR11 gene on chromosome 10q26.
Identifier: DOID:0090087
Synonyms: HH14
Parent terms: is a autosomal dominant disease; is a hypogonadotropic hypogonadism; is a Olfaction Disorders
Evidence codes: IAGP association of genotype and phenotype

Genes annotated directly (1):
- WDR11 (WD repeat domain 11): IAGP from ClinVar; IAGP from OMIM; IAGP from ClinVar PMID:20887964; 2 more
